Organism: Homo sapiens
Source: ChEA3, ARCHS4 co-expression library
Content: the 300 genes whose expression follows the factor's most closely across public RNA-seq samples

Co-expressed genes (300):
SPN, CDK6, MACROH2A1, ITGA4, GOLGA8N, LMO2, PRSS57, FAM117A, CBFA2T3, CAT, RAB44, BAHCC1, STRAP, ATP8B4, RUNX1, MPO, NUP210, GFI1, NRROS, LYL1, AK2, TOP2B, CDCA7, FLT3, SERPINB1,
CERKL, BTK, NUCB2, ERG, IKZF1, RPS6, GNA15, CD34, FUT4, BMP2K, HHEX, SEPTIN6, STAT5A, GOLGA8J, RCSD1, LMNB1, ANP32B, EIF3E, ARHGEF6, PPP6R1, UHRF1, ETV6, CD164, ANP32A, DOCK2,
NFE2, GATA2, TYMS, POLE, EEF1G, FAM30B, ZFP36L2, RAG2, CHST11, P2RX1, CD38, NRIP1, RPS3A, PABPC1, MCM5, TARBP1, RNASE2, TOPBP1, TFDP1, TOP1MT, FLI1, TFDP2, CNTRL, RPL5, IGLL1,
CLEC11A, POLD1, TAL1, STT3B, GATA1, MED13L, CPT1A, ESYT2, TPT1, LRRC75A, GRK2, FAM30C, DNTT, PAK2, NCKAP1L, HNRNPU, ANAPC1, RPL3, PDS5A, HNRNPA1, SFPQ, MS4A3, KCNAB2, PTPN7, RCC2,
RPL9P8, MCM6, SLC39A3, AZU1, PDE7A, HNRNPD, MSN, NPR3, ANGPT1, SUZ12, MAZ, DUT, ATP2A3, HMGB2, RPS2, SYK, EMB, IQGAP2, HOXA9, MBNL1, TGFBRAP1, GSE1, B4GALT6, NUP214, IRAK3,
ST8SIA6, EMID1, INPP5D, AFF1, RB1, FAM78A, LEF1, KCNH2, LAIR1, RNF220, RREB1, ANKRD27, RPS4X, EEF1B2, VAV3, MED12, STING1, TM7SF3, EGFL7, RNASE3, NOP53, MSI2, AHCYL2, PTBP3, UNC13D,
MCM3, RPL4, PARVG, LIG1, ATP6V0A2, SLC17A9, RPLP0, NUP153, RFX7, HCFC1, OR51I1, MAPK14, GCSAML, P2RY8, SRSF2, RAVER1, PIK3CG, ABCB10P4, LGALS9, ACTR2, ARHGDIB, FKBP5, RAG1, TMPO, RPL10A,
SPNS3, LBR, IRF2BP2, TSPOAP1, FUS, VPREB1, RPS3, ELF1, SLFN11, LRPPRC, MCM7, SEPTIN10, HSH2D, VWDE, CARMIL2, VAMP8, MTA2, ERLIN1, ACSM3, TRA2B, SMC4, HIRA, CD1E, CDC45, POM121,
PIK3AP1, ZBED3, SNRPA, ZBED4, TEC, HNRNPA3, TTC7A, TCF3, SPINK2, NSD2, ILF3, APEX1, LAT2, STAG3L3, CD79B, DIAPH1, MAN2A2, PIM1, NMI, CYTL1, HOXA10, PRTN3, PRSS21, CPSF1, E2F3,
MYO1G, ATAD2, CNOT1, RCC1, SF1, ARHGAP11A, ARID1A, SPIN4, NAA50, TESPA1, SMARCC1, ABCB10, MBTD1, BTF3, STXBP5, RPL12, RPL29, HNRNPUL1, CDT1, PHF19, MAT2A, IMPDH2, TRIM28, MFNG, MCM4,
DOCK8, TESMIN, USP20, PRKDC, ALDH1A2, SMARCA2, EIF4B, GTSF1, TSPAN32, RPL22, FAM178B, PRAME, CPED1, ABO, MAPKAPK3, DYNLT5, E2F8, STK26, UBTF, CDCA7L, GMFG, ATXN2L, SRSF1, MLLT10, PIEZO1,
PKLR, KLF1, LDB1, FANCI, ASH2L, FES, ANKRD28, SRGN, MYO18A, PA2G4, PUM2, KDM1B, TACC3, SPTLC2, NCAPD3, NEU3, PRSS12, USP48, YBX1, MTDH, KEL, BMI1, SP1, TEAD1, DDX11

Transcription factor: MYB (MYB proto-oncogene, transcription factor)
